Organism: Homo sapiens
Source: ChEA3 tissue library, circulatory
Content: genes co-expressed with the factor in samples of this tissue

Co-expressed genes (300):
TAMALIN, RGS12, TLE2, WSCD1, CCDC88C, PURG, NXN, TRAF7, SIPA1, COL18A1, CEP68, DAB2IP, MYRIP, KIF26A, ORAI2, NINL, DEAF1, ARVCF, PRKAR1B, INPP5D, RGL2, MTA1, RAB15, HOXA11, FBLIM1,
HOXA6, BEND7, FGD5, BCR, CARD10, SHROOM2, MAP3K11, PLCG1, MAML3, ZNF521, EPHB4, TIE1, HOXD3, JAG2, DELE1, RAPGEF1, HIP1, HOXD4, ZNF74, YPEL1, PRKCH, ADCY4, MEX3A, PACS2, LATS2,
CAND2, LYL1, GIPC3, MAP3K3, NYNRIN, EPHB2, FAM43A, EFCC1, ZSCAN16, CCDC85C, TAOK2, REPIN1, MVB12B, CDH5, SHC2, NOA1, MTA3, FAM174B, PRICKLE1, WWC3, CPNE5, AC255361.1, AC009336.19, NARF, ARRB1,
ARAP3, F11R, CRACDL, RTL10, TRIM47, JCAD, DOCK6, TSC2, FAM78A, OSBP2, HHEX, SHE, USHBP1, EGFL7, ZNF358, DIPK1B, HOMER3, HIP1R, FLI1, MLLT6, BMF, GBGT1, GOLGA7B, HOXA9, NBEAL2,
EEF2, ABCA3, GFOD2, TSPYL3, BCAR1, MDFI, MID2, PATZ1, DGLUCY, SLC45A3, CRIP2, CDH24, ERG, PECAM1, CCNJL, CAVIN2, CLEC14A, MMRN2, CRAMP1, SLC5A10, TIPE1, SHROOM4, NOS3, ARHGAP27, DCHS1,
STAT5B, EBF4, RASIP1, SLC12A9, PRDM11, HDAC7, NUDT14, SOX13, PARVB, PPM1F, NNAT, ZNF346, GPR162, LDB2, SH3TC1, NOD1, GIT1, TSPAN18, RBM15B, FRAT1, THEM6, INKA1, PDGFB, ESAM, ZNF282,
RGS3, ZBTB39, CCM2L, CSNK2A2, VPS51, KANK3, CLDN3, AIF1L, PRPSAP1, MTMR10, SLC25A29, BMX, SEMA6C, MAP4K2, TBX1, HOXA2, HOXD8, PLD2, CPSF1, TSPAN11, CBX2, EHD4, DGKZ, ZNF276, NOTCH1,
MTUS1, USP31, GRK2, PRKD2, FIGNL2, PBX2, ADAM15, DNM2, MKNK2, HOXA10, BMP6, SPNS2, ARHGAP31, NHSL2, GIMAP1, TMEM44, KLHL13, BFSP1, CGNL1, EHMT1, NOP53, BCAM, FAM124B, NEIL1, BRD3,
RAB3D, ZFTA, KAT8, FRMD4B, ACVRL1, MTMR12, CYYR1, CYTH2, ST3GAL2, CPLX1, NUMA1, CASKIN2, HSF1, TGFBRAP1, CALCRL, HLA-E, TSPAN15, CIC, ALDH1A2, EIF3F, CMIP, FBXL19, SHANK3, ADAMTS18, DENND3,
ANGEL1, FCGRT, PPP1R16B, FOXK2, VWF, RPS6KA2, PALMD, TLE3, ZNF608, PTPRB, TRIM5, ZNF581, EFNB2, ZNF48, EMCN, C1orf226, TECPR1, TAL1, TCF3, IGF2BP1, TXNRD2, AP2A2, NPR1, PPP1R3B, PIK3C2B,
RPH3AL, PWWP2B, PRRG2, CTBP2, GNAI2, DDB2, MED12, ITGA10, CERK, TCN2, REC8, GRAMD1A, KDM3B, PROCR, PCGF3, GRAP, ZNF792, ZNF512B, WWTR1, C1orf115, NFATC1, BCL6B, ZFYVE19, MTSS2, GCOM1,
HOXB7, OPRL1, ZBTB40, ZCCHC3, KIAA1671, RALGAPA2, ETNK2, ZCCHC18, MYO5C, MERTK, PLAAT3, TLE1, PNPLA6, SLAIN1, JUP, FRAT2, ZSCAN2, NISCH, RALGDS, FAM53B, PRKCE, HOXA5, C1QTNF5, SCARF1, GRIK5

Transcription factor: ZNF496 (zinc finger protein 496)
